Organism: Homo sapiens
Source: Harmonizome dataset HuGE Navigator Gene-Phenotype Associations
Set type: phenotype
Association: gene-phenotype associations by automated GWAS curation
Measurement: genetic association by text-mining

Genes (21):
AGTR2, AKT1, EFHC2, ESR1, F2, F5, GHR, HLA-DRB1, IGFBP3, KCNE2, KCNH2, KRAS, LHX4, MTHFR, MYOD1, PTPN1, PTPN22, SCN5A, SOCS2, SOS2, VDR

Gene list: Turner Syndrome
No OMIM mapping, confirmed by DO. [LS]. (Human Disease Ontology, DOID_3491)
